# cytoplasm (part 1 of 2)

Organism: Xenopus tropicalis
Source: Gene Ontology annotations
Aspect: cellular component
Further genes annotated only to more specific terms: 3946
Evidence codes: IBA biological aspect of ancestor; IDA direct assay; IEA electronic annotation; ISO sequence orthology; ISS sequence or structural similarity

The contents of a cell excluding the plasma membrane and nucleus, but including other subcellular structures.

Genes annotated directly (16):
- acta1 (actin, alpha 1, skeletal muscle): located in, ISS (part of mesenchymal stem cell)
- acta2 (actin alpha 2, smooth muscle): located in, ISS (part of mesenchymal stem cell)
- actc1 (actin, alpha, cardiac muscle 1): located in, ISS (part of mesenchymal stem cell)
- ccdc69 (coiled-coil domain containing 69): colocalizes with, IBA
- ddit4 (DNA damage inducible transcript 4): located in, IEA; ISS
- dnaaf2 (dynein, axonemal, assembly factor 2): located in, IEA; ISS
- fbxo31 (F-box protein 31): is active in, ISS | located in, IEA
- fmr1 (fragile X messenger ribonucleoprotein 1): located in, IDA PMID:15968590
- MGC75582 (MGC75582, possible similarity to act2): located in, ISS (part of mesenchymal stem cell)
- mtus1 (microtubule associated scaffold protein 1): colocalizes with, IBA
- mtus2 (microtubule associated scaffold protein 2): colocalizes with, IBA
- qtman (queuosine-tRNA mannosyltransferase): is active in, ISS; IBA | located in, IEA
- sox9 (SRY-box 9): located in, IDA PMID:18816826; IEA
- tars3 (threonyl-tRNA synthetase 3): located in, IEA; ISS
- tdrd7 (tudor domain containing 7): is active in, ISO PMID:32420594 | located in, IEA
- zranb1 (zinc finger RANBP2-type containing 1): is active in, ISS; IBA | located in, ISS; IEA

Genes annotated directly: located in, IEA (1875):
cfap299 zc3h15 septin5 cutc snx11 bhlhe41 tspoap1 aspa mtss2 casp10 gmeb1 aldh1l2 arid3a wapl tsc2 tardbp abhd5 cnot7 chtf18 gdi1 mmgt1 LOC105945218 slc4a1 cops8 hace1
baiap3 pelp1 nedd4 gucy1a1 f13a1 rpl8 mex3b gorab fmn2 srp68 rbm25 pcsk6 arhgap42 arhgap17 map2k7 tfec ppp2r2c cstb cul9 lzts2 arhgap5 tor3a eif4g1 carmil3 yars1
zfyve27 LOC100485343 mylk LOC100490096 copa pycr3 deup1 acbd6 dlk1 vps26b LOC101732858 bhmt pgm5 frmd6 cdca7l raver2 kpna6 ncaph appl1 plch2 LOC116408235 LOC100489379 yod1 akr1b1 eif5a2
psmc2 ptpn14 ipo8 tmed5 irf6 lgi1 pars2 XB1000829 LOC100494438 hydin col21a1 nln cdk5rap2 rps18 cpped1 sumo3 eno3 vps25 pik3r5 LOC116407971 lbr ppm1e dcp1a insm2 galk2
gnpnat1 synpo2 lamb4 cops2 id4 actn1 sugt1 ptk6 chpt1 nxf1 alox15b sft2d3 ddx47 XB5783657 dym nudt6 atg5 plekhm2 tssc4 LOC101732705 srsf3 LOC100493468 cfap47 synpo LOC100497860
LOC101733630 rarg arhgef3 znf622 flad1 kif16b cacnb3 hivep3 exosc7 LOC101732446 meak7 LOC108644458 hsph1 vti1b armc8 polr2a rwdd3 paox LOC101730950 LOC100487072 ptgr1.2 qtrt1 ctnnbip1 atg14 myo10
ccndbp1 cops7b stard13 esd prdx2 kpna7 maf1 rab10 cnot10 dlg1 cradd rbm14 xrcc4 LOC100489697 golt1b LOC116408365 sft2d2 hnrnpd pgr rhpn2 wwc1 XB5763442 parp12.4 rp2 actn2
rab8b carm1 spata18b glis2 LOC101730417 nek8 ddx4 dgkh nexn cul4b pitx2 cdh13 atat1 brat1 gramd2b pik3r4 nos1 nampt cops3 dtx1 copg2 taf8 gk5 rwdd1 LOC100498620
cdca7e rapgef6 copg1 agbl4 abl1 scrib ar hagh erap1 tdrd5 arhgdia hdac5 nod1 urod syncrip pip5k1c ddx10 sp7 XB5796700 ablim3 ctu2 tp73 nudt21 map3k7 hgh1
glrx5 paip1 csta.3 dtna hsd17b1 thrsp stard9 drosha tnip1 hdac1 brca1 eif6 ecrg4 dpepe LOC101731350 rnf130 smn1 dcaf7 ndfip1 ubc rhbdf2 LOC116407558 gpsm2 pten LOC108645237
LOC116407990 dnpep hpd-like.2 ablim2 swap70 rerg cisd2 LOC101733428 fkbp1a grip1 mrm3 42sp50 hdac11 rb1 LOC100489068 mast2 rpl3 pank1 dpysl3 rps27a opn3 pdlim1 hk1 riok1 hspbap1
smad9 prkaca c1d lyst arhgef18 galk1 mettl18 pcbd1 naa35 dis3l arhgap10 e4f1 usp3 gstp1 ddx54 gltpd2 polr3f hsp90aa1.2 sptbn4 trit1 xrcc3 rnf10 mrto4 chit1 stk40
cse1l sh2d1a stk11ip ap4e1 snrpd1 kcng3 myom2 srp54 sack1d rpl35a ptpn9l hbs1l vps16 LOC100493932 LOC116408236 galm rps21 kdr naa38 dmtn bhlhe40 ddx24 wwox eef2.2 hmgb3
prkar2b LOC100492690 trim14 tor2a alg13 clint1 kin acp1 XB5759442 znf706 rel rpl35 LOC100491979 adcy4 samd4b zc3av1 cbll1 LOC101730827 cisd3 arhgef9 arhgef4 abca3 lonrf2 rab5if cept1
capzb rabep1 ranbp1 ace2 was ints9 ddx23 cdkl4 arhgap32 ddx49 dtx3-like dbndd1 spsb1 gckr dapp1 pdzrn3 LOC101734683 faf2 eif4e1b zfyve16 arhgdig rnaseh1 aldh1l1 tp53bp2 srpx2
sars1 pan2 LOC100493150 MGC89871 gemin2 hspa12a lbh nubp1 dtnbp1 sptbn2 ckap4 psmc3 snx30 stau1 ppt1 rpl14 rbm42 ralgps2 tarbp2 gpd1 kcns3 gck LOC100494678 tnip3 trim16
slc25a47 mppe1 stx19 six4 asap1 ndufaf6 meiob cct7 lancl1 smad2 slc25a24 grb7 ndfip2 LOC116408362 ddx56 ccn4 inpp5j rfxank acy1 six1 nr1d1 lancl2 calr3 septin8 spry2
pdgfrb tektl1 cct2 serpinb1 smad6.2 abce1 plcl1 sbds dcx hprt1 LOC100487412 LOC108644814 dars1 lrrc7 rrm2 lacc1 dpf2 ppp4r4 tsg101 dnai3 mmp14 LOC116412400 wdr83 bid phactr1
mettl16 clic5 abl2 eno1 rpsa asah2 eif3h epb41l4a sucla2 sat1 tmub1 hal.2 kalrn prkca LOC100498172 ctu1 bloc1s6 snd1 pdcd2l tulp2 LOC116412442 mrpl33 gdi2 dnajc5b rab29
cnot8 si LOC105946205 rchy1 riok3 LOC100493770 rpl36 cnot6l cnot2 aldh18a1 rin3 LOC116408231 ints11 numa1 psap epb41l5 cpne7 skic2 tiprl dync2i2 pebp1.2 kpna2 otud4 atoh8 gstz1
anks1a sh3bp5 kif3c aldh8a1 fer1l6 vta1 elmo1 rps10 adrm1 dpyd slc16a7 stac2 eif3m src rpl23a brcc3 kcnab3 stam2 cflar lage3 rp1l1 epn3 vti1a ubxn2a epb41l4b
iqgap1 fhl1 rragd a1cf entr1 pdlim5 exosc5 metap1 bin2 LOC100144954 aldh9a1 mthfd1 smyd5 urm1 LOC100494585 fchsd2 id2 pip5k1b tmed1 fabp6 acap1 usp25 shank2 lzts3 acap3
asz1 sptbn5 slc25a25 rdh8 tdp1 thumpd3 map3k8 btbd1 apob nxt2 ddx27 bax akap9 socs2 LOC116408245 csta crlf3 sptb sh2b2 tkt gcc2 aox1 spout1 rab27b mif4gd
tbcel dcaf12 LOC100489864 gopc psmc1 bmal2 eif4e2 trio rnf2 arfgef3 odam rrm2b rraga piwil4 fchsd1 snrpf ppfia3 elavl2 gdap1 ykt6 cttnbp2nl commd6 aipl1 foxo6 yrdcl
fmn1 anapc16 lmtk3 bcl2 tpp2 rab7a limd1 LOC116408234 ddx41 aspm grip2 ldhb LOC100497813 tppp3 trim27 dvl1 mettl6 plcd4 LOC100494464 nisch LOC100495722 prdm11 bin1 hif1a LOC100494722
lpp ipo11 LOC105947414 dnajc5g usp8 uri1 ets1 trappc2 adh7 rgs20 LOC108645141 tekt4 dpysl5 acy1.3 LOC100489639 LOC100486775 dusp14 ostf1 smad3 josd1 rabgap1 myrip ppp2r2a exosc2 gpn2
mast4 atg16l1 sra1 apex2 LOC100497344 lonrf3 LOC116408242 ro60 atg3 apeh m6pr ppp1r14c pin4 cops6 mtap smad7 ythdc2 get3 prmt9 pdcd4 srpk3 arfgap2 foxk2 prkd3 me1
josd2 LOC116408364 rnf185 pnpt1 pdcd2 calcoco1 shank1 LOC116407559 tekt3 padi1 nfatc4 sri wdfy2 bcat2 c7h12orf57 XB5873314 tcp1 ptpn21 batf2 ep300 sh3bp1 mtf1 rab27a rpl24 tmed10l
zfp36l2l rad23b crmp1 rer1 naa10 ech1 cbs XB5762393 rnf7 pgk1 syk zfp36 phlda2 ctnnal1 tor1b fhl3 tktl2 fyb1 cdh26 prep ptgr1.3 actn4 spsb4 fabp1 prkcd
tsc22d1 XB5772270 ubb arnt XB5826631 trim32 mtr sack1g klhdc8b mitf wdr26 cbr1.3 ube2q2 htt coasy grhl1 ica1 alox12b mlst8 rae1 xpnpep1 zfp36l2l.2 hgs LOC116407621 atg12
arl2bp stx3 rab38 rgs2 afmid pla2g12a znhit3 sgsm1 acaca rest pym1 upb1 sh3glb1 LOC116410940 ncbp1 wt1 pcsk9 XB986081 tnks gmeb2 LOC100494519 oga fndc3b mrps27 wdr82
map3k4 itsn1 rhoh cul3 ube2o notch4 snupn dedd XB5843062 ptpre fabp2 tp63 cdkl2 pard6b tax1bp3 dera ctnna3 polb smc2 zfhx3 gdpd5 dgkk cdc6 psma5 XB994119
zup1 gpt nutf2 wdr77 phf23 LOC101735170 serpinb6 xpnpep3 tut4 scp2 pcmtd1 parn LOC108645149 thoc5 LOC116408247 myo9a rbm8a spry1 pgm2 canx ppp2r3c zfhx4 afap1l1 LOC448531 hebp1
itsn2 clgn LOC100491920 snf8 kcnab1 ticam1 trim47 usp48 myo10.2 znf706l clock dctn2 LOC100493962 ddx25 cdc37l1 aox3 hnrnpr ddt amotl2 ogt crebbp ppfia1 top2a slc25a45 eps8l1
usp4 rnf220 mdm2 riok2 sh3glb2 tmed4 npepps lrrc51 cpne3 dpysl4 ptgr2 dhrs7c pdrg1 becn1 septin4 tprn actmap muc1 tp53 rabggtb gpt2 dvl3 myo7a cask srp72
slc25a48 pfkm dnajc27 nf1 pecr lsm1 pip4k2c LOC116408238 cmip mex3a sox8 acsbg2 stpg4 prtn3 kpna3 rab8a guk1 MGC79670 fbxl3 ppp2r2b ngly1 speg taldo1 uba52 scnn1a
adra1b cryz psmc4 ddx3x irak4 spata13 usp7 pdcd6ip hnrnpdl pgm1 tor1a rps8 LOC100488861 nfkb2 eya3 jpt1 LOC100492058 arhgef49 LOC105947556 fkbp1b nfatc2 sack1a qki nfil3 LOC100490733
afap1l2 hcfc1 ada psma6 ddx59 otud3 bmal1 neurl1b ect2 dnajc17 tub diaph2 cpn1 acsf3 parpbp LOC105947074 lamtor2 rnf166 hsp90ab1 jak3 stpg1 prag1 cct6a pin1 wdfy1
LOC116408348 nfatc2ip rbx1 mcl1 plekha8 hip1r rnaseh1.2 pgpep1 tbc1d17 osbpl2 ppp2r2d wrnip1 eif4a1 naa30 nr1h2 sstr2 prkg1 pmvk raver1 LOC100485351 setdb2 hykk orc4 tgfb1i1 cit
pasd1 sult1c1.2 LOC116408941 LOC105945814 rela exosc3 snx10 stard7 vcpip1 sgta gdpd1 arnt2 sack1f cdc42bpg gosr2 kcnip4 il16 por eif4a3 gcc1 chmp7 cygb stxbp1 nek9 LOC100496627
dpys LOC116410814 slc25a23 dhodh ctsf ddx52 smu1 gli3 plcd3 atp6v1a creg1 hkdc1l epn1 nsf dnaaf4 tent2 eif3k tial1 hal eif3c nf2 nox4 dcun1d2 gtpbp1 smg5
gk traf3ip3 trmt44 psmc6 cimap1a aggf1 LOC108645161 pank3 ddx43 nrap phlda1 spef1 dffb gpx4 unc13a enoph1 ensa rbks pold3 ccdc120 thtpa helb apaf1 trim65 gstk1
tgs1 XB5998702 ppp5c arfgap1 clic4 mrpl21 vps36 hspa4 lzts1 rprm nr4a2 xrcc5 ippk elob kcns2 plekho1 eif4a2 tbx5 npas2 eif3f creg2 LOC100145115 qars1 rab2a tmed2
sesn3 mtrf1l ddx42 thsd1 cnksr2 irak1bp1 piwil1 flt4 plekhg5 ilrun LOC116410220 iqsec1 lyn adra1a strada st13 pdzd11 apc2 cftr dhrs7b dennd4b smg1 cacna1g atg101 eif4g3
copz2 znf346 usp45 rab32 nucb1 tekt1 mtif3 myom1 acap2 sh3gl2 dgkb gps1 ptgr1.4 LOC116408241 copz1 LOC100490338 sesn1 lamtor5 nat8l pdpk1 pank4 tmed9 yae1 golga3 sgsm2
zfr strbp ldlrap1 itpa vamp8 lamtor3l agr3 psma4 rgs5 zap70 copb1 cnot4 spef2 grb10 txnl1 tbc1d4 rnf207 suclg2 ank1 tpi1 mcts1 LOC100127800 aldh1a3 psmb2 spata18a
tfeb epn2 btbd2 axin2 ttc3 LOC101730580 foxo4 prkd1 LOC101730948 csta.2 emc6 lamp3 fbxl21 aarsd1 rapgef4 kif3b vps29 exosc8 lasp1 usp44 eif3l rhbdf1 myom3 tut7 eif4e
rgs19 rnf5 tekt2 vps26a gucy1a2 aimp1 samd4a unc13c bcl10 ddit4l myrf obsl1 smad4 eif3e smad6 adi1l LOC100488276 mex3d ddx19b mtrf1 neurod1 XB5836359 kcnab2 btbd6 ring1
XB5960628 atm rps6kc1 xrra1 LOC105947067 gltp sox30 ranbp3 arhgef3.2 rapsn ap4s1 ankra2 tsr3 arhgdib tulp3 gpn3 cytip lrba vps28 pld1 LOC100492521 pip4k2a sox10 hepacam2 kat14
rps4x tm9sf2 lrp2bp tbc1d5 pik3ap1 cbr1.2 aamp LOC100494780 shmt2 hnrnpab tex14 ppef1 keap1 znf598 rpl10 shmt1 srp19 aire rbm47 spg21 mvk pdzd2 ppp1r14b pex5l srsf7
ptges3 strn elmo2 harbi1 gca myo15b sacs epas1 shank3 rpl7 ube2z arcn1 LOC100494300 spata17 aprtl cacybp notch2 smg6 lmcd1 pabpc1 LOC100495931 pdcd6 sack1e faim ppef2
rps19 gkn1 eif3b pank2 sumo1 myo15a armc1 set kpna4 LOC101730305 psmf1 cpne1 dnaaf19 dusp22 LOC105945624 mlycd mtss1 ankrd54 hmbox1 spag1 dgkd rnf11 ddx31 ola1 unc13d
ppp1r14d cxcr4 cox17 cblb thop1 kdm3a c1qbp vhl pop7 rnps1 casc3 eif2d gp25l LOC101730710 wwc2 ppa2 sbk1 fnbp1l phka1 matk prox1 LOC100488000 banf1 nr1d2 cda
LOC100496875 stradb rbm6 pmm1 LOC100491712 id3 alkbh3 LOC100135188 fam120a unk phactr4 nt5c1a dtnb LOC116408237 vps35 utrn arid3c glrb sarm1 stac3 LOC116411582 cct3 LOC100498409 myo9b shprh
LOC100486268 fbxo10 ankzf1 dnajc5 sod1 smndc1 gucy1b1 amdhd1 pdlim3 xrn1 cbl ston1 cdca7 psma3 ryk bag3 hars1 hdlbp eefsec stard10 nbea strip1 got1 clic6 ca1
hmgb2 apex1 ttpa tbx4 plcl2 sorcs2 mri1 engase eif2b3 acmsd xbp1 carm1l irf5 rab24 myd88 eloc aars2 dennd3 rabgef1 net1 dars2 tfe3 LOC100490328 nudcd1 trim21
tenm4 shpk sack1c camta1 carmil1 rin2 elp1 nanos3 casp8ap2 coro7 znf593 fancl prkar2a LOC105947078 shc1 LOC100491243 yipf3 tdrd3 snx16 pdcd10 agl naa40 tmed7 sftpb pef1
cdkn2d chmp2a sec22b rida elavl4 hdac8 kpna1 ddx39a dtx3 psma1 appl2 stxbp6 rpl22 ankrd1 ccnd2 pip4k2b srp9 ahr LOC100495443 rab3gap2 bspry asap3 gbf1 cchcr1 mad2l2
ncapd2 gnptg pick1 cxxc4 ndc80 snap29 snx7 wdfy3 cuedc2 strn3 cd2bp2 stac dnali1 eif5 tspan33 ints4 dnai1 litaf LOC116407504 eef2 ndor1 ap3d1 mapk7 blvra dcaf8
mylip phpt1 pmm2 bsk146 LOC116411007 ppfia2 gsn scfd1 nucb2 aip nebl socs7 XB5726464 mast3 nr3c2 ide rdm1 rab3gap1 atp8b4 pfn4 eif3a pithd1 ralgps1 pan3 LOC116408230
nek4 XB5729271 kcmf1 smad10 mical2 septin3 acy3 ipo7 rnf4 cdkl1 siva1 myo7b mtss1.2 sod3 dhx29 uso1 telo2 ppp1r14a tor4a specc1l st6galnac6 atp9a ccn3 tars1 dcun1d1
elp6 txndc17 lonrf1 spart btbd3 ncoa3 LOC100496318 pelo rasef2 cndp2 arfgap3 lsg1 dusp12 fgfr1op2 apc atp6ap2 LOC101733644 lta4h prmt2 gtf2a1 exosc4 rpl6 myo3a rab12 stk36
LOC101735147 gpd1l dtx4 tbc1d15 tnip2 bcat1 mctp2 xrcc6 LOC100489128 osbpl1a ifi35 upp1 LOC100487906 tnks2 tbcb ephx2 trnau1ap nubp2 eif3g khdrbs1 mto1 chp1 dmbt1l uprt csk
akap13 bin3 aatk XB5901661 calr trim25 casp8 LOC116408243 daxx LOC100490428 gstm1 pip5k1a agap1 eps8l3 stk38 hdac4 gdpd3 arhgap44 atp2c1 exoc5 ilkap camta2 mov10l1 irf6.2 XB5907626
aars1 stk38l gucy1b2 cdc42 mid1ip1 cnot1 dcakd gsr gpn1 adat2 exosc10 sptan1 spr cyfip2 cpe upp2 exosc6 ppa1 LOC101732105 fuz pfkp rragc skp2 madd tbc1d32
hsp90aa1 ddx20 dus1l cnot11 nlrc3 eef1a1o sh3gl3 rnf213 pde2a tmed10 irf1 diaph3 XB5905938 elp2 fem1c txnrd3 ubash3a adh5 ints7 amph srp14 smcr8 rab2b XB5836481 eif3j
map3k14 nosip npl obscn ccdc18 pex19 pa2g4 il1b pabpc4 LOC101734678 XB5729975 ireb2 clic1 pafah1b3 sap25 zfp36l1 capns2 tulp1 sack1h psma2 camkmt pla2g4a itk mlph znfx1
rbm19 msrb1 dact1 aplnr prkcb LOC100498331 mex3c xpo6 rpusd4 ahrr arhgef28 ptpn9 LOC100491569 cert1 ldha hpd ttc7a fem1b cfap36 eif3i mettl13 rabgap1l anp32e noxa1 hepacam
ppp1r13b mettl21a iqsec3 gapvd1 rpl22l1 gnmt dusp22a dgke hscb sh3gl1 nfatc3 hdac2 slc7a6os arhgap26 fto irag1 ccng2 ddx46 ube3a dpysl2 serpinb4 iqsec2 prmt5 mgrn1 cnksr3
nfat5 wdr48 bud23 tmed6 arpp19 noct krt8 hars2 cptp atp2c2 evl pard6g LOC101733112 mast1 aco1 ndrg2 rpl5 atp9b clic3 tsc22d3 blcap dis3 tagln rhebl1 mvb12b
LOC116406862 ncf2 rnf8 slc46a1 cpne2 rnf157 tpt1 mif pparg plekha4 lmtk2 cpsf6 unkl tecpr1 impa1 ncbp2 tbc1d24 rgs17 dbn1 arhgap33 elp5 spred2 acot13 ap4b1 vps26c
rfx2 tpmt ablim1 LOC101731211 exosc9 dcp1b sned1 ift88 piwil3 nemf cct4 caskin1 dnajb2 selenos chm dlc1 cnksr4 relb gemin6 rusc2 adh4 cript desi2 abi3 psma7
irag2 pcsk7 lsm6 ttn chia eps8 scgn stard15 dtx2 nfkb1 LOC116406437 vdr cyfip1 farsb eif3d txndc5 zfyve9 pck1 mvb12a cbr1 ubac1 LOC100488751 pea15 tars2 dcps
nfatc1 mlx adprs lrrc14 tulp4 smad1 cox19 psmd10 ddx39b spata4 edaradd ubiad1 selenow aktip ptgr1 prkcq dtx3l cyth1 trim39l foxo3 phax gpsm1 rasa1 nkiras2 LOC101730895
hepacam2l rps3a asap2 rfwd3 sesn2 il1rapl1 frk neb ngdn pcnt jpt2 pgs1 dmd.3 miox ddb1 runx2 ppp1r18 abcf1 gulp1 mff eps8l2 LOC100491442 eef1akmt1 ttc29 sft2d1

Genes annotated directly: located in, IEA | is active in, IBA (671):
aamdc, aanat, abhd14a, abhd14b, abtb1, acot11, acot12, acot7, adap1, adap1l, adap2, adar, adss1, adss2, afg1l, afg2a, agfg1, aicda, aifm2, ak1, ak5, ak6, ak8, alkbh8, als2,
ankrd16, ankrd17, ankrd37, anxa1, anxa6, apbb2, apip, aprt, arap2, arap3, arf6, arf6.2, arg1, arhgap15, arhgef1, arhgef10, arhgef10l, arhgef11, arhgef12, arhgef25, arhgef38, arl4a, arl4c, arrb2, arrdc3,
arvcf, atcay, atg4a, atg4c, atg4d, atg7, axdnd1, axin1, azi2, baalc, bag1, bcar1, bcas3, bcdin3d, bdh2, birc2, birc5, birc5l, birc7, blmh, bnip2, brap, brinp1, btbd10, bzw1,
bzw2, ca3, cad, camk1, camk1d, camk4, camkk2, capn1, capn11, capn2, capn3, caprin1, caprin2, cars2, casp3.2, casp6, cass4, cavin1, cavin2, ccdc172, ccdc88a, ccdc88c, ccnd1, ccndx, ccno,
cdc37, cdc42bpa, cdc42bpb, cdc42ep1, cdc42ep2, cdc42ep3, cdc42ep4, cdc42ep5, cdh1, cdk4, cdk6, cdkn1b, cdv3, celf1, celf2, celf3, celf4, celf5, cfap418, chuk, ciapin1, cib2, cmah, cmpk1, cmtr2,
cnbp, cpeb2, cpeb4, crk, crtc1, crtc2, crtc3, cry1, cryaa, crym, csnk1a1, csnk1e, csnk1g1, csnk1g2, csnk1g3, ctnnb1, ctnnd1, dab1, dab2, dapk1, dazap1, dclk1, ddit3, ddx17, ddx5,
des, dhx30, dhx58, dicer1, dlec1, dmpk, dnaaf5, dnd1, dnmbp, dock1, dock2, dock3, dock5, dpp3, drg1, dtd1, dtd2, dusp10, dusp13b, dusp18, dusp26, dusp3, dusp6, dusp7, dusp9,
dynlrb1, dynlrb2, dyrk2, dzip1l, ecpas, eef1akmt2, eef1e1, ehd1, ehd2, ehd3, ehd4, eif2ak4, eif4enif1, eif5b, elp4, epm2a, eprs1, eps15l1, eri1, exosc1, fars2, farsa, fbxl14, fbxl16, fbxo2,
fbxo27, fbxo32, fbxo44, fbxw8, fgf1, fignl1, fnip1, fnip2, fpgs, ftsj1, gars1, gch1, ggnbp2, gle1, glull, glull.1, gna11, gna13, gnpda1, gnpda2, gphn, grb14, gsdme, gsk3b, gskip,
gstcd, gsto1, gsto2, gstt1, gstt1l.2, gyg1, gyg2, haao, hdac10, hdac6, hdac7, hebp2, hecw1, henmt1, herc1, herc3, herc4, hexim1, hipk1, hipk2, hipk3, hnrnpk, homer1, homer2, homer3,
hspb1, hspb6, huwe1, ibtk, ifih1, igf2bp3, ighmbp2, ikbkb, ikbke, ikbkg, impdh1, impdh2, inpp4a, ints3, ipo13, ipo4, ipo5, isyna1, itch, jmjd7, jtb, jup, kank2, kars1, katnal1,
KIAA1191, kif13a, kif13b, kif23, klhl24, klhl7, kpnb1, ksr1, ksr2, kynu, lap3, lcp1, lcp2, lgals3, lhpp, llgl1, llgl2, lmln, LOC100145082, LOC100486059, LOC100487424, LOC100487727, LOC100493137, LOC100493528, LOC100493724,
LOC100496389, LOC100496989, LOC100497405, LOC100497952, LOC100498051, LOC100498107, LOC100498257, LOC105946182, LOC116407545, LOC116407546, LOC116407547, LOC116407548, LOC116407705, LOC116410974, LOC779590, lypla1, lypla2, lztfl1, maea, magi1, magi2, map3k12, map3k13, map3k20, mapk10,
mapk12 (provisional), mapk4, mapk6, mapk8, mapk8ip1, mapk8ip2, mapkapk5, mark3, mark4, mbnl1, mbnl2, mbnl3, mcf2l, mcm3ap, metap2, mfhas1, MGC147475, MGC147631, mib1, mib2, mkks, mlf1, mlf2, mmachc, mob2,
mocs3, mok, mroh1, msi1, msi2, msrb2, msto1, mtm1, mtmr2, mtmr7, mtpn, mvp, mx1, myh11, myo5b, myo6, naa15, naa16, naa25, nadsyn1, nars1, ncapg, nccrp1, ncf1, nck1,
nck2, ndrg4, nedd1, nedd4l, nedd9, nell1, nif3l1, nkd1, nlk, nlk.2, nmd3, npepl1, nphp1, npm1, nr0b1, nr0b2, nrbp1, nsun2, nt5c3a, nt5c3b, nudt1, nudt4, numbl, ogfod1, ophn1,
osgep, otud7a, otud7b, otulin, otulinl, oxsr1, pabpn1l, pacsin3, padi2, pafah1b1, pafah1b2, pak1, pak2, pak3, palmd, park7, pask, pcbp1, pcbp2, pcbp3, pcmtd2, per1, per2, per3, pfas,
pfdn4, phlpp1, phyhipl, pi4ka, pid1, pik3ca, pik3cb, pik3cg, pim1, pim3, pitpna, pitpnc1l, pkn1, pkn3, pkp1, pkp2, plaa, plcb1, plcb2, plcb3, plcd1, plch1, plekha1, plekha2, pls1,
pls3, pnck, ppid, ppih, ppl, ppp1ca, ppp1cb, ppp1cc, ppp1r12a, ppp1r12c, ppp1r1b, ppp3ca, ppp3cb, ppp3cc, ppp4c, ppp6c, prdm1, prkaa1, prkaa2, prkab1, prkab2, prkce, prkch, prune1, prune2,
prxl2a, psmb1, psmb11, psmb3, psmb4, psmb5, psmb6, psmb7, psmb7.2, psmb8, psmb9, pstpip1, pstpip2, ptp4a1, ptp4a2, ptpa, ptpn11, ptpn11b, ptpn12, ptpn13, ptpn18, ptpn22, ptpn6, pxk, ran,
rars1, rars2, rbfox1, rbfox2, recql4, rgs12, rgs14, ric8b, rigi, rimklb, ripk2, ripk4, rita1, rnf111, rnf123, rnf14.2, rnf14.3, rnf14.4, rnf14.5, rnf144a, rnf144b, rnf182, rnf217, rps6kb1, rsad1,
rufy1, sack1b, satpa, sbf1, sbf2, sdcbp, sdcbp2, sec14l1, sec14l5, sgk1, sgk2, sgk3, sh2d4a, sh2d4b, sh3pxd2a, sh3pxd2b, shoc2, siah1, siah2, siah3, sik2, skap1, skap2, sla, sla2,
smap1, smap2, smox, smurf1, smurf2, smyd4, snca, sncb, spag9, spata2, sphk1, sphk2, srpk1, srpk2, srsf1, stat1, stat2, stat3, stat3.2, stat4, stat5b, stat6, stk11, stk24, stk25,
stk26, stk3, stk35l, stk39, stmn2, stub1, stxbp5, stxbp5l, styx, sufu, sult1a1, sult1b1, sult1c1, sult1c2, sult1c4, sult1e1, sult2a1, sult2b1, synj1, taok1, taok3, tbc1d13, tbcc, tbk1, tdrd9,
tgfbrap1, tirap, tnni3k, tnpo1, tnpo2, tnpo3, tollip, traf1, traf2, traf3, traf5, traf6, trim23, trim55, trim9, trmt11, trmt5, tsn, ttbk1, ttbk2, tubd1, txndc9, txnip, uba2, uba5

Identifier: GO:0005737
Parent terms: is a cellular anatomical structure; part of intracellular anatomical structure
Child terms with annotated genes: cytoplasmic ubiquitin ligase complex (1); protein phosphatase type 1 complex (14); cytoplasmic exosome (RNase complex) (10); cytoplasmic cyclin-dependent protein kinase holoenzyme complex (2); phagophore assembly site (29); mitochondrion (1109); vacuole (378); endoplasmic reticulum (1077); endoplasmic reticulum-Golgi intermediate compartment (48); Golgi apparatus (866); cytosol (1176); eukaryotic translation initiation factor 2 complex (5); eukaryotic translation initiation factor 2B complex (5); eukaryotic translation initiation factor 3 complex (13); eukaryotic translation elongation factor 1 complex (2); nascent polypeptide-associated complex (3); cytoplasmic microtubule (43); neurofilament (1); cell cortex (136); acetolactate synthase complex (1); phosphorylase kinase complex (6); protein farnesyltransferase complex (2); Rab-protein geranylgeranyltransferase complex (3); phenylalanine-tRNA ligase complex (2); eukaryotic translation initiation factor 4F complex (8); sarcoplasm (38); glutamate-cysteine ligase complex (2); translation release factor complex (2); membrane coat (63); SNARE complex (40); SCAR complex (10); PAN complex (2); cytoplasmic vesicle (1010); N-terminal protein acetyltransferase complex (9); mitochondrial cloud (1); Atg12-Atg5-Atg16 complex (3); proteasome storage granule (2); methylosome (1); pICln-Sm protein complex (5); SMN-Sm protein complex (11); cytoplasmic ribonucleoprotein granule (119); UFD1-NPL4 complex (1); microbody (112); RAVE complex (3); contractile muscle fiber (123); tricarboxylic acid cycle heteromeric enzyme complex (9); electron transfer flavoprotein complex (2); perinuclear region of cytoplasm (150); signal recognition particle (6); Ski complex (3); germ plasm (19); phagophore (3); FHF complex (2); cytosolic translation preinitiation complex (17); WASH complex (5); phosphopantothenoylcysteine decarboxylase complex (1); ciliary plasm (124); dense body (3); cytoplasmic region (9); calpain complex (1)
